telomeric loop formation
Xenopus tropicalis, Gene Ontology annotations

The process in which linear telomeric DNA is remodeled into duplex loops, by the invasion of a 3' single-stranded overhang into the duplex region.

Identifier: GO:0031627
Synonyms: T loop biosynthesis; T loop formation; t-loop biosynthesis; t-loop formation
Parent terms: is a telomere maintenance
Aspect: biological process
Evidence codes: IBA biological aspect of ancestor

Genes annotated directly (1):
- terf2 (telomeric repeat binding factor 2): involved in, IBA
